Organism: Mus musculus
Source: Gene Ontology annotations
Aspect: biological process
Evidence codes: IBA biological aspect of ancestor; IDA direct assay; IEA electronic annotation; IGI genetic interaction; IMP mutant phenotype; ISO sequence orthology; ISS sequence or structural similarity

Genes annotated directly (16):
- Abl1 (Abl proto-oncogene 1, non-receptor tyrosine kinase): involved in, ISO; IEA
- Alk (anaplastic lymphoma kinase): involved in, IMP PMID:30497772
- Bmp5 (bone morphogenetic protein 5): involved in, IEA; ISO
- Bmp7 (bone morphogenetic protein 7): involved in, IEA; ISO
- Cobl (cordon-bleu WH2 repeat): involved in, IDA PMID:21725280
- Dab2ip (disabled 2 interacting protein): involved in, IMP PMID:23326475
- Ezh2 (enhancer of zeste 2 polycomb repressive complex 2 subunit): involved in, ISO; IEA
- Iqgap1 (IQ motif containing GTPase activating protein 1): involved in, ISO; IEA
- Khdc3 (KH domain containing 3, subcortical maternal complex member): involved in, IMP PMID:33115731
- Lrp8 (low density lipoprotein receptor-related protein 8, apolipoprotein e receptor): involved in, IGI with Vldlr PMID:18778775; IEA
- Pacsin1 (protein kinase C and casein kinase substrate in neurons 1): involved in, IBA; ISO
- Ptn (pleiotrophin): involved in, IMP PMID:30497772
- Sez6 (seizure related gene 6): acts upstream of or within, IDA PMID:18031681
- Tmem106b (transmembrane protein 106B): acts upstream of or within, IMP (occurs in cerebral cortex neuron) PMID:25066864
- Vldlr (very low density lipoprotein receptor): involved in, IGI with Lrp8 PMID:18778775; IEA
- Zdhhc15 (zinc finger, DHHC domain containing 15): involved in, ISS; ISO

Genes annotated directly: involved in, ISO (7):
- Crp (C-reactive protein, pentraxin-related)
- Cyfip1 (cytoplasmic FMR1 interacting protein 1)
- Opa1 (OPA1, mitochondrial dynamin like GTPase)
- Clip1 (CAP-GLY domain containing linker protein 1)
- Elavl4 (ELAV like RNA binding protein 4)
- Crtc1 (CREB regulated transcription coactivator 1)
- Ptprz1 (protein tyrosine phosphatase receptor type Z, polypeptide 1)

GO term: positive regulation of dendrite development
Any process that activates or increases the frequency, rate or extent of dendrite development.
Identifier: GO:1900006
Parent terms: is a positive regulation of neuron projection development; is a regulation of dendrite development; is a positive regulation of developmental process
Regulates: positively regulates dendrite development
